Organism: Homo sapiens
Source: Harmonizome dataset GO Biological Process Annotations 2015
Set type: biological process

Genes (12):
AGO1, DROSHA, DICER1, AGO2, TARBP2, AGO3, LIN28B, LIN28A, TUT4, PRKRA, ADAR, AGO4

Gene set: pre-mirna processing
Any process involved in the conversion of a pre-microRNA transcript into a mature microRNA molecule. (Gene Ontology, GO_0031054)
Link: http://amigo.geneontology.org/amigo/term/GO:0031054
